# regulation of epidermis development

Organism: Mus musculus
Source: miEAA, miRPathDB GO Biological process mature

microRNAs (9):
mmu-miR-135a-5p, mmu-miR-23b-3p, mmu-miR-582-5p, mmu-miR-23a-3p, mmu-miR-511-5p, mmu-miR-532-5p, mmu-miR-449b, mmu-miR-449c-5p, mmu-miR-135b-5p
